Organism: Homo sapiens
Source: Alliance of Genome Resources disease annotations
Evidence codes: IAGP association of genotype and phenotype

Associated genes (1):
- BRIP1 (BRCA1 interacting DNA helicase 1): implicated, IAGP PMID:26968956; IAGP

Disease: Fanconi anemia complementation group J
A Fanconi anemia that has material basis in homozygous or compound heterozygous mutation in the BRIP1 gene on chromosome 17q22.
Identifier: DOID:0111097
Synonyms: FANCJ
Parent terms: is a monogenic disease; is a Fanconi anemia
